positive regulation of telomerase catalytic core complex assembly
Rattus norvegicus, Gene Ontology annotations

Any process that activates or increases the frequency, rate or extent of telomerase catalytic core complex assembly.

Identifier: GO:1904884
Synonyms: positive regulation of telomerase catalytic core complex formation; up regulation of telomerase catalytic core complex assembly; up regulation of telomerase catalytic core complex formation; up-regulation of telomerase catalytic core complex assembly; up-regulation of telomerase catalytic core complex formation; upregulation of telomerase catalytic core complex assembly
Parent terms: is a positive regulation of protein-containing complex assembly; is a regulation of telomerase catalytic core complex assembly
Regulates: positively regulates telomerase catalytic core complex assembly
Aspect: biological process
Evidence codes: IEA electronic annotation; ISO sequence orthology

Genes annotated directly (2):
- Atm (ATM serine/threonine kinase): involved in, ISO
- Atr (ATR checkpoint kinase): involved in, IEA; ISO
